Set: tRNA surveillance
Species: Homo sapiens
Database: Harmonizome dataset GO Biological Process Annotations 2023
Link: http://amigo.geneontology.org/amigo/term/GO_0106354
Set type: biological process
Association: gene-biological process associations from curated gene annotations
Measurement: association by literature curation

Genes (8):
- EXOSC10 (exosome component 10)
- EXOSC2 (exosome component 2)
- EXOSC3 (exosome component 3)
- EXOSC7 (exosome component 7)
- EXOSC8 (exosome component 8)
- EXOSC9 (exosome component 9)
- TRNT1 (tRNA nucleotidyl transferase 1)
- ZCCHC7 (zinc finger CCHC-type containing 7)
